Relations of Homo sapiens DOC2B in curated interaction databases, through Pathway Commons

DOC2B interacts with CHRNA3 (BioGRID) [PMID 33961781]; DOC2A (IntAct/BioGRID) [PMID 26186194, 28514442, 33961781]; DYNLT1 (HPRD) [PMID 9804756]; POTEF (BioGRID) [PMID 33961781]; RBM8A (BioGRID) [PMID 33961781]; RPH3A (IntAct/BioGRID) [PMID 28514442, 33961781]; STXBP1 (HPRD) [PMID 9115738]; UNC13B (BioGRID/HPRD) [PMID 9195900, 33961781].